Curated Gene Ontology annotations of one organism
Evidence codes: ISS sequence or structural similarity

mitochondrial inner membrane (cellular component, GO:0005743)
- MT-CYB (Cytochrome b): located in, ISS

Organism: Lepilemur randrianasoloi
